GOBP_FATTY_ACYL_COA_METABOLIC_PROCESS
Mus musculus, MSigDB 2026.2.Mm, GO biological process

fatty-acyl-CoA metabolic process

Exact source: GO:0035337

Members (32):
Abcd1 Acat1 Acot2 Acot7 Acsl1 Acsl3 Acsl4 Acsl5 Acsl6 Bckdha Bckdhb Dbt Dgat1 Dgat2 Dld Elovl1 Elovl3 Elovl4 Elovl5 Elovl6 Elovl7 Far1 Far2 Fasn Fitm2
Gcdh Hsd17b4 Mmut Nudt19 Nudt7 Nudt8 Them5
